# apoptotic mitochondrial changes

Organism: Drosophila melanogaster
Source: Gene Ontology annotations
Aspect: biological process
Evidence codes: IBA biological aspect of ancestor

The morphological and physiological alterations undergone by mitochondria during apoptosis.

Genes annotated directly: involved in, IBA (4):
Hsp60A Hsp60B Hsp60C Hsp60D

Further genes annotated to more specific terms (3):
- BNIP3 (BNIP3)
- Miro (Mitochondrial Rho)
- yip2 (yippee interacting protein 2)

Identifier: GO:0008637
Parent terms: is a mitochondrion organization; part of apoptotic process
Child terms with annotated genes: mitochondrial fragmentation involved in apoptotic process (1); regulation of mitochondrial membrane permeability involved in apoptotic process (2)
